GDP binding
Candida albicans SC5314, Gene Ontology annotations

Binding to GDP, guanosine 5'-diphosphate.

Identifier: GO:0019003
Parent terms: is a guanyl ribonucleotide binding; is a anion binding
Aspect: molecular function
Evidence codes: IEA electronic annotation

Genes annotated directly: enables, IEA (4):
- CAALFM_C106800WA (decapping nuclease)
- RAS1 (Ras family GTPase)
- RHB1 (putative GTPase)
- RHO1 (Rho family GTPase)
